Organism: Homo sapiens
Source: miEAA, miRTarBase mature

microRNAs (1):
hsa-miR-16-5p

microRNA set: RPL10L
